# gastric diffuse adenocarcinoma

Organism: Homo sapiens
Source: Alliance of Genome Resources disease annotations
Evidence codes: IEA electronic annotation

A gastric adenocarcinoma that is characterized by the presence of a diffuse infiltrate, composed of individual adenocarcinoma cells or groups of adenocarcinoma cells in a fibrous or mucoid stroma.

Associated genes (6):
- ITGB5 (integrin subunit beta 5): implicated via orthology, IEA based on mys (Dme)
- ITGB3 (integrin subunit beta 3): implicated via orthology, IEA based on mys (Dme)
- ITGB6 (integrin subunit beta 6): implicated via orthology, IEA based on mys (Dme)
- ITGB7 (integrin subunit beta 7): implicated via orthology, IEA based on mys (Dme)
- ITGB1 (integrin subunit beta 1): implicated via orthology, IEA based on mys (Dme)
- ITGB2 (integrin subunit beta 2): implicated via orthology, IEA based on mys (Dme)

Identifier: DOID:6217
Synonyms: adenocarcinoma of linitis plastica type; diffuse type adenocarcinoma; diffuse type carcinoma
Parent terms: is a gastric adenocarcinoma
